Organism: Homo sapiens
Source: miEAA, GO Annotations indirect mature

microRNAs (61):
hsa-miR-1343-5p hsa-miR-2355-5p hsa-miR-143-5p hsa-miR-450a-2-3p hsa-miR-1304-3p hsa-miR-1976 hsa-miR-26b-5p hsa-miR-6857-5p hsa-miR-3135b hsa-miR-4722-3p hsa-miR-3681-5p hsa-miR-548ah-5p hsa-miR-5698 hsa-miR-2276-3p hsa-miR-6778-3p hsa-miR-3652 hsa-miR-6810-5p hsa-miR-519b-3p hsa-miR-939-5p hsa-miR-6825-5p hsa-miR-4466 hsa-miR-4796-3p hsa-miR-6763-5p hsa-miR-122-5p hsa-miR-106a-5p
hsa-miR-4659a-3p hsa-miR-17-5p hsa-miR-376b-5p hsa-miR-519d-3p hsa-miR-3175 hsa-miR-519c-3p hsa-miR-376c-5p hsa-miR-6849-5p hsa-miR-2110 hsa-miR-106b-5p hsa-miR-5590-3p hsa-miR-6875-3p hsa-miR-20b-5p hsa-miR-6790-3p hsa-miR-1261 hsa-miR-6747-3p hsa-miR-6890-3p hsa-miR-4729 hsa-miR-1206 hsa-miR-3150a-3p hsa-miR-6499-3p hsa-miR-6727-3p hsa-miR-4659b-3p hsa-miR-675-5p hsa-miR-142-5p
hsa-miR-20a-5p hsa-miR-504-3p hsa-miR-6741-3p hsa-miR-4284 hsa-miR-93-5p hsa-miR-3609 hsa-miR-519a-3p hsa-miR-4430 hsa-miR-4638-5p hsa-miR-4279 hsa-miR-526b-3p

microRNA set: N-acetylglucosamine kinase activity (GO:0045127)
